# central core myopathy

Organism: Homo sapiens
Source: Harmonizome dataset DISEASES Text-mining Gene-Disease Association Evidence Scores
Set type: disease
Association: gene-disease associations from automated text-mining of biomedical literature
Measurement: association by text-mining

OMIM mapping confirmed by DO. [SN]. (Human Disease Ontology, DOID_3529)

Genes (63):
- RYR1 (ryanodine receptor 1)
- SELENON (selenoprotein N)
- CACNA1S (calcium voltage-gated channel subunit alpha1 S)
- RYR2 (ryanodine receptor 2)
- FKBP1A (FKBP prolyl isomerase 1A)
- CASQ1 (calsequestrin 1)
- RYR3 (ryanodine receptor 3)
- CASQ2 (calsequestrin 2)
- MTM1 (myotubularin 1)
- NEB (nebulin)
- QDPR (quinoid dihydropteridine reductase)
- ATP2A1 (ATPase sarcoplasmic/endoplasmic reticulum Ca2+ transporting 1)
- ACTA1 (actin alpha 1, skeletal muscle)
- MYH4 (myosin heavy chain 4)
- MYH7 (myosin heavy chain 7)
- ADGRG2 (adhesion G protein-coupled receptor G2)
- TRDN (triadin)
- TFDP3 (transcription factor Dp family member 3)
- DNAH8 (dynein axonemal heavy chain 8)
- TPM3 (tropomyosin 3)
- MYOT (myotilin)
- TPM2 (tropomyosin 2)
- MMD (monocyte to macrophage differentiation associated)
- CYP2F1 (cytochrome P450 family 2 subfamily F member 1)
- MYH6 (myosin heavy chain 6)
- HLF (HLF transcription factor, PAR bZIP family member)
- SRL (sarcalumenin)
- SUCLA2 (succinate-CoA ligase ADP-forming subunit beta)
- TMEM70 (transmembrane protein 70)
- SLN (sarcolipin)
- ANKRD1 (ankyrin repeat domain 1)
- MYOD1 (myogenic differentiation 1)
- HRC (histidine rich calcium binding protein)
- CYP2A13 (cytochrome P450 family 2 subfamily A member 13)
- FKTN (fukutin)
- SNRPA (small nuclear ribonucleoprotein polypeptide A)
- FLNC (filamin C)
- PLN (phospholamban)
- TNNT1 (troponin T1, slow skeletal type)
- LAMA2 (laminin subunit alpha 2)
- SHC2 (SHC adaptor protein 2)
- AMPD1 (adenosine monophosphate deaminase 1)
- CALM3 (calmodulin 3)
- CALM2 (calmodulin 2)
- CALM1 (calmodulin 1)
- DNM2 (dynamin 2)
- ITPR1 (inositol 1,4,5-trisphosphate receptor type 1)
- ASPH (aspartate beta-hydroxylase)
- PYGB (glycogen phosphorylase B)
- PYGL (glycogen phosphorylase L)
- TPM1 (tropomyosin 1)
- PYGM (glycogen phosphorylase, muscle associated)
- NID1 (nidogen 1)
- CANX (calnexin)
- NDUFB11 (NADH:ubiquinone oxidoreductase subunit B11)
- ATP2A2 (ATPase sarcoplasmic/endoplasmic reticulum Ca2+ transporting 2)
- DMD (dystrophin)
- CYP2A6 (cytochrome P450 family 2 subfamily A member 6)
- EIF2S1 (eukaryotic translation initiation factor 2 subunit alpha)
- NFATC1 (nuclear factor of activated T cells 1)
- C1QBP (complement C1q binding protein)
- PIK3C2A (phosphatidylinositol-4-phosphate 3-kinase catalytic subunit type 2 alpha)
- PI3 (peptidase inhibitor 3)
